Disease: congenital sucrase-isomaltase deficiency
Species: Rattus norvegicus
Database: Rat Genome Database disease ontology annotations
Description: A carbohydrate metabolic disorder characterized by malabsorption of oligosaccharides and disaccharides that has material basis in homozygous or compound heterozygous mutation in SI on chromosome 3q26.1.
Identifier: DOID:0111633
Synonyms: congenital sucrase-isomaltose malabsorption; congenital sucrose intolerance; congenital sucrose-isomaltase malabsorption; Congenital Sucrose-Isomaltose Malabsorption; CSID; disaccharide intolerance
Parent terms: is a autosomal recessive disease; is a physical disorder; is a carbohydrate metabolic disorder
Evidence codes: ISO sequence orthology

Genes annotated directly (1):
- Si (sucrase-isomaltase): ISO from CTD; ISO from OMIM; ISO from ClinVar PMID:12624106; 1 more
